Organism: Rattus norvegicus
Source: Gene Ontology annotations
Aspect: biological process
Evidence codes: ISO sequence orthology

Genes annotated directly (2):
- Abcc4 (ATP binding cassette subfamily C member 4): acts upstream of or within, ISO
- Abcg2 (ATP binding cassette subfamily G member 2): acts upstream of or within, ISO

Further genes annotated to more specific terms (3):
- Ido1 (indoleamine 2,3-dioxygenase 1)
- Kmo (kynurenine 3-monooxygenase)
- Kyat3 (kynurenine aminotransferase 3)

GO term: kynurenic acid metabolic process
The chemical reactions and pathways involving kynurenic acid, 4-hydroxyquinoline-2-carboxylic acid.
Identifier: GO:0034275
Synonyms: 4-hydroxyquinoline-2-carboxylic acid metabolic process; kynurenic acid metabolism
Parent terms: is a monocarboxylic acid metabolic process
Child terms with annotated genes: kynurenic acid biosynthetic process (3)
